Organism: Schizosaccharomyces pombe
Source: PomBase single-locus phenotype annotations

Genes whose perturbation gives this phenotype (1):
- rpn12 (proteasome regulatory particle lid subunit RPN12): mts3-1 (unknown, Not assayed or wild type, Western blot assay) PMID:20133687

Phenotype: increased level of ubiquitinated protein in cell during G0
A cell phenotype in which the amount of ubiquitinated protein measured in the cell is higher than normal when the cell is in G0 phase. Total protein or a specific protein may be affected.
Identifier: FYPO:0003867
Synonyms: increased level of ubiquitinated protein in cell during cell quiescence; increased level of ubiquitinated protein in cell during quiescence; increased ubiquitinated protein level during G0
Parent terms: is a increased protein level during G0
